Organism: Candida parapsilosis CDC317
Source: Gene Ontology annotations
Aspect: molecular function
Evidence codes: IEA electronic annotation

Genes annotated directly (2):
- BMH1 (14-3-3 family protein): enables, IEA
- OFD1 (oxidative DNA demethylase): enables, IEA

GO term: protein sequestering activity
Binding to a protein to prevent it from interacting with other partners or to inhibit its localization to the area of the cell or complex where it is active.
Identifier: GO:0140311
Parent terms: is a molecular sequestering activity
